# RNA-templated DNA biosynthetic process

Organism: Homo sapiens
Source: Harmonizome dataset GO Biological Process Annotations 2023
Set type: biological process
Association: gene-biological process associations from curated gene annotations
Measurement: association by literature curation

A DNA replication process that uses RNA as a template for RNA-dependent DNA polymerases (e.g. reverse transcriptase) that synthesize the new strands. (Gene Ontology, GO_0006278)

Genes (20):
TELO2, WRAP53, NOP10, PTGES3, TERF1, POT1, TERF2IP, RPA1, DKC1, CNGB1, PINX1, CNOT12, HSP90AB1, HSP90AA1, TERT, NHP2, RFC1, RAD50, PIF1, MRE11

Link: http://amigo.geneontology.org/amigo/term/GO_0006278
